viral budding from plasma membrane
Sus scrofa, Gene Ontology annotations

A viral budding that starts with formation of a curvature in the host plasma membrane around which the virion particle assembles.

Identifier: GO:0046761
Synonyms: plasma membrane viral budding; virus budding from plasma membrane; virus budding from plasma membrane by viral capsid envelopment
Parent terms: is a non-lytic viral release; is a viral budding
Aspect: biological process
Evidence codes: IEA electronic annotation

Genes annotated directly: involved in, IEA (8):
- CHMP4A (charged multivesicular body protein 4A)
- CHMP2B (charged multivesicular body protein 2B)
- CHMP2A (charged multivesicular body protein 2A)
- VPS4B (vacuolar protein sorting 4 homolog B)
- VPS4A (vacuolar protein sorting 4 homolog A)
- CHMP6 (charged multivesicular body protein 6)
- CHMP1A (charged multivesicular body protein 1A)
- CHMP5 (charged multivesicular body protein 5)
